Organism: Homo sapiens
Source: DrugCentral

Targets (10):
- TNFRSF8 (TNF receptor superfamily member 8): binding agent; mechanism of action; membrane receptor
- TUBB (tubulin beta class I): inhibitor; mechanism of action; tumour-associated antigen
- TUBB1 (tubulin beta 1 class VI): inhibitor; mechanism of action; tumour-associated antigen
- TUBB2A (tubulin beta 2A class IIa): inhibitor; mechanism of action; tumour-associated antigen
- TUBB2B (tubulin beta 2B class IIb): inhibitor; mechanism of action; tumour-associated antigen
- TUBB3 (tubulin beta 3 class III): inhibitor; mechanism of action; tumour-associated antigen
- TUBB4A (tubulin beta 4A class IVa): inhibitor; mechanism of action; tumour-associated antigen
- TUBB4B (tubulin beta 4B class IVb): inhibitor; mechanism of action; tumour-associated antigen
- TUBB6 (tubulin beta 6 class V): inhibitor; mechanism of action; tumour-associated antigen
- TUBB8 (tubulin beta 8 class VIII): inhibitor; mechanism of action; tumour-associated antigen

Compound: brentuximab vedotin
